IRX5 (iroquois homeobox 5)
Homo sapiens, ChEA3, ARCHS4 co-expression library

Content: the 300 genes whose expression follows the factor's most closely across public RNA-seq samples

Co-expressed genes (300):
IRX3, GATA3, SPDEF, FOXA1, CELSR1, DDR1, ESRP2, ALDH3B2, SLC2A4RG, TRPS1, HID1, CNOT12, ESR1, SLCO4C1, MLPH, PCP4L1, STARD10, LMX1B, CRACR2B, NHSL3, EPN3, GAGE10, FSCN2, GRHL2, XBP1,
SACK1H, BCAM, IGSF3, RHPN1, AZGP1, AKT1, SREBF1, RBBP8NL, EFHD1, TMEM132A, CRABP2, IRX1, NR2F2, PPDPF, SLC39A6, ZNF703, ANKRD30A, SSH3, MUC1, SEMA3F, KRT19, JUP, CYB561, PCGF2, TBC1D9,
PTPRF, SCRIB, TFAP2A, TNRC18, ATP8A2P1, LSM14B, GFRA1, ERBB3, CDC42BPG, HOXC13, SH3GLB2, ZNF618, PROM2, GSE1, CITED4, CACNG4, PRLR, KRT18P53, INHBB, NOTCH3, FKBP4, CDH1, CAMSAP3, DLG5, HOXC11,
PPP1R16A, CENPB, MEX3D, EMP2, SEMA3C, FASN, ARHGAP39, CASKIN2, GALNT6, CREB3L4, TSPAN13, VPS33B, ADCY6, JPT2, ADAM15, STC2, ZNF512B, CELSR2, PAK4, HDGF, B4GALNT4, CBX4, RAB25, SMARCD2, KCTD3,
OR5AP2, PLXNB2, DYNLL2, ANO8, CASZ1, OBSL1, SIX5, FOXP4, GIPC1, CA12, HSPB1, ZNF664, BICDL2, NHERF2, EFNA3, EVPL, MTA1, PLXNB1, CACNA1H, CEP131, SMARCA4, ZNF217, ENSA, RGL2, KRT8,
CBX8, RHBDF1, TRIM37, ABCC11, TBC1D9B, CDC42BPB, CSNK1E, WIZ, ZNF768, ARHGAP35, TFAP2B, EPPK1, HES4, ZBTB42, NUMA1, SOX3, PKP3, RTN4RL1, IQANK1, MEX3A, ELMO3, EPS8L1, SCX, SCUBE2, ATN1,
EPHB3, SOX12, SEC16A, TMEM184A, CACNG8, CUEDC1, RHOB, PIK3R2, CANT1, SAPCD2, IRS1, MAZ, ABCA12, NR2F6, TFAP2C, LURAP1L, PLEKHH3, POU3F2, LLGL2, B4GALT2, DVL3, HOXC6, TJP3, MARCKSL1, AUTS2,
LAMB2, EFS, IER5L, DOK7, ZNF629, PIK3R3, NFIC, PITX1, KDM4B, MLLT1, RAB11FIP3, RNF187, CEP170B, PTMS, SBK1, NECTIN2, MAPK15, CYP4F23P, SPINT1, LDOC1, MTCL2, FBXL19, DAG1, TLX3, NECTIN4,
AFDN, SERTAD4, NACC1, INPPL1, GREB1, WWC1, N4BP3, TEAD3, IRX6, APH1A, TRAF4, LZTS2, HES5, PLPPR3, RAD23B, COX6C, REPIN1, CSDE1, ESRP1, SERINC2, NECAB3, SLC25A10, LRATD2, NPDC1, ZNF598,
CYP2T1P, DRC5, PIEZO1, LRFN4, TRAF7, ST14, BCL9L, RHOD, TTC39A, EEF1A2, ARVCF, HOXC10, WDR5, PPP1R26, PBX1, AGRN, TMC4, ZNF219, AP1S1, THSD4, CORO1B, CRIP2, TAOK2, KIF12, MYO5C,
GOLGA2P7, GNB2, KIFC2, PRR12, SAMD1, IRX2, CDS1, BCAS3, HS6ST1, RARG, ABCA3, TNRC18P1, IL17RC, CPSF1, FOXO6, GLIS2, SHROOM3, PPP1R13L, MAP6, BLOC1S2P1, PTPA, GPR107, CDC42EP4, RAI1, EN2,
JAG2, SPTSSA, RPS6KB1, RNF40, PRRC2B, GPC1, GSK3B, NKD2, ZNF205, CC2D1A, DLGAP4, TSKU, HNRNPAB, EPHB4, ATP2C2, CLDN3, MYO1C, GRIN2D, NFE2L1, TOP1, DTX4, VAV2, TCAF1, INTS1, DEGS2
